Organism: Homo sapiens
Source: GenCC gene-disease validity submissions

Genes (1):
- CIC (capicua transcriptional repressor): definitive (autosomal dominant, Illumina) PMID:19344873 PMID:21076407; strong (autosomal dominant, Labcorp Genetics (formerly Invitae)) PMID:21076407 PMID:24307393; strong (autosomal dominant, G2P) PMID:21076407 PMID:28288114

Disease: intellectual developmental disorder, autosomal dominant 45
Identifier: MONDO:0030910
